Disease: Sweet syndrome
Species: Homo sapiens
Database: Alliance of Genome Resources disease annotations
Description: A skin disease that is characterized by sudden onset of well defined tender plaques or nodules accompanied by fever, arthralgias, ocular inflammation, headaches and, rarely, oral or genital lesions.
Identifier: DOID:0080746
Synonyms: acute febrile neutrophilic dermatosis; AFND; Gomm-Button disease; PAAND; pyrin-associated autoinflammatory disease; SS
Parent terms: is a allergic disease; is a syndrome; is a Erythema
Evidence codes: IAGP association of genotype and phenotype; IEP expression pattern

Associated genes (3):
- MEFV (MEFV innate immunity regulator, pyrin): implicated, IAGP
- MMP2 (matrix metallopeptidase 2): marker, IEP PMID:21658319
- MMP9 (matrix metallopeptidase 9): marker, IEP PMID:21658319
